# negative regulation of exocytosis

Organism: Sus scrofa
Source: Gene Ontology annotations
Aspect: biological process
Evidence codes: IBA biological aspect of ancestor; IEA electronic annotation; ISS sequence or structural similarity

Any process that stops, prevents, or reduces the frequency, rate or extent of exocytosis.

Genes annotated directly (3):
- SNCA (synuclein alpha): involved in, IEA
- ANXA1 (annexin A1): involved in, IEA; ISS
- IL1RAPL1 (interleukin 1 receptor accessory protein like 1): involved in, IBA; IEA

Further genes annotated to more specific terms (9):
- ATP9A (ATPase phospholipid transporting 9A)
- CBARP (CACN subunit beta associated regulatory protein)
- CCR2 (C-C motif chemokine receptor 2)
- CD84 (CD84 molecule)
- F1RTW1
- RAB33B (RAB33B, member RAS oncogene family)
- RAP1A (RAP1A, member of RAS oncogene family)
- STXBP3 (syntaxin binding protein 3)
- VPS4B (vacuolar protein sorting 4 homolog B)

Identifier: GO:0045920
Synonyms: down regulation of exocytosis; down-regulation of exocytosis; downregulation of exocytosis
Parent terms: is a regulation of exocytosis; is a negative regulation of secretion by cell
Regulates: negatively regulates exocytosis
Child terms with annotated genes: negative regulation of regulated secretory pathway (6); negative regulation of constitutive secretory pathway (1); negative regulation of exosomal secretion (2)
